positive regulation of protein localization
Mus musculus, Gene Ontology annotations

Any process that activates or increases the frequency, rate or extent of a protein localization.

Identifier: GO:1903829
Synonyms: positive regulation of cellular protein localisation; positive regulation of cellular protein localization; up regulation of cellular protein localisation; up regulation of cellular protein localization; up-regulation of cellular protein localisation; up-regulation of cellular protein localization
Parent terms: is a regulation of protein localization; is a positive regulation of biological process
Regulates: positively regulates intracellular protein localization
Child terms with annotated genes: positive regulation of protein transport (310); positive regulation of protein localization to chromatin (3); positive regulation of protein localization to lysosome (6); positive regulation of protein localization to cell-cell junction (4); positive regulation of protein localization to nucleus (113); positive regulation of protein localization to spindle pole body (1); positive regulation of protein localization to synapse (4); positive regulation of protein localization to cilium (7); positive regulation of protein localization to mitochondrion (11); positive regulation of protein localization to cell periphery (84); positive regulation of protein localization to centrosome (7); positive regulation of protein localization to chromosome, telomeric region (3); positive regulation of protein localization to phagocytic vesicle (3); positive regulation of protein localization to kinetochore (2); positive regulation of protein localization to membrane (101); positive regulation of protein localization to endoplasmic reticulum (3); positive regulation of protein localization to endosome (15); positive regulation of protein localization to cell leading edge (1); positive regulation of protein localization to cell surface (26)
Aspect: biological process
Further genes annotated only to more specific terms: 510
Evidence codes: IDA direct assay; IEA electronic annotation; IGI genetic interaction; IMP mutant phenotype; ISO sequence orthology; ISS sequence or structural similarity

Genes annotated directly (23):
- Septin12 (septin 12): involved in, IMP PMID:35547809
- Dsp (desmoplakin): involved in, IMP PMID:29959233; ISS; ISO; IEA
- Jup (junction plakoglobin): involved in, IMP PMID:25496840
- Prkaa2 (protein kinase, AMP-activated, alpha 2 catalytic subunit): involved in, IGI with Prkaa1 (part of cellular response to oxidative stress; has input Rock1) PMID:27430620
- Prkaa1 (protein kinase, AMP-activated, alpha 1 catalytic subunit): involved in, IGI with Prkaa2 (part of cellular response to oxidative stress; has input Rock1) PMID:27430620
- Pkp3 (plakophilin 3): involved in, IMP PMID:36689330
- Mapre1 (microtubule-associated protein, RP/EB family, member 1): involved in, ISS; ISO; IEA
- Nedd9 (neural precursor cell expressed, developmentally down-regulated gene 9): involved in, IMP PMID:27359298
- Amotl2 (angiomotin-like 2): involved in, ISS; IEA; ISO
- Vps35 (VPS35 retromer complex component): involved in, IEA
- Iqgap1 (IQ motif containing GTPase activating protein 1): involved in, ISO; IEA
- Terf2 (telomeric repeat binding factor 2): involved in, ISS; IEA; ISO
- Map1a (microtubule-associated protein 1 A): involved in, IMP (has input Dlg2; occurs in neuron; has target end location postsynaptic density) PMID:26609151
- Sfn (stratifin): involved in, IEA; ISO
- Src (src proto-oncogene, non-receptor tyrosine kinase): involved in, IEA
- Vim (vimentin): involved in, IMP PMID:25496840
- Dsc2 (desmocollin 2): involved in, ISS; IEA; ISO
- Xirp2 (xin actin-binding repeat containing 2): involved in, IMP PMID:37294664
- Cyld (CYLD lysine 63 deubiquitinase): acts upstream of or within, IDA PMID:16501569
- Cdh1 (cadherin 1): involved in, ISS; ISO
- Ppp1r9b (protein phosphatase 1, regulatory subunit 9B): involved in, ISO; IEA
- Cdh2 (cadherin 2): involved in, IMP PMID:25496840
- Cep128 (centrosomal protein 128): involved in, IEA; ISO

Genes annotated directly: involved in, ISO (4):
- Mapt (microtubule-associated protein tau)
- Nptn (neuroplastin)
- Adam22 (a disintegrin and metallopeptidase domain 22)
- Prkg2 (protein kinase, cGMP-dependent, type II)
